Phenotype: decreased fermentation
Species: Schizosaccharomyces pombe
Database: PomBase single-locus phenotype annotations
Description: A cellular process phenotype observed in the vegetative growth phase of the life cycle in which the occurrence of fermentation is decreased.
Identifier: FYPO:0000432
Synonyms: decreased fermentation during vegetative growth; decreased fermentative metabolism; reduced fermentation
Parent terms: is a abnormal fermentation

Genes whose perturbation gives this phenotype (1):
- hxk2 (hexokinase 2): hxk2delta (deletion, Substance quantification) PMID:9790975
